# STRN4

Organism: Homo sapiens
Source: Harmonizome dataset Pathway Commons Protein-Protein Interactions
Set type: interacting protein
Association: protein-protein associations from low-throughput or high-throughput protein-protein interaction data
Measurement: association by data aggregation

striatin, calmodulin binding protein 4.  (NCBI Entrez Gene Database, 29888)

Genes (201):
ACACA, AGGF1, AK5, ALDH18A1, AMBRA1, ANKLE2, APC, ARB2A, ASNS, BICD2, CACYBP, CALM1, CAV1, CCSER2, CCT2, CCT3, CCT4, CCT5, CCT6A, CCT6B, CCT7, CCT8, CDC37, CEP170B, CEP192,
CEP43, CIZ1, CLDN12, CNTROB, COL4A5, CPAP, CREB3L2, CTNNB1, CTTNBP2, CTTNBP2NL, DCAF7, DCTN1, DCTN2, DDB1, DDX39B, DEFA1, DFFA, DNAJA2, DYNC1H1, DYNC1I2, DYNC1LI1, DYNC1LI2, DYNC2I1, DYNC2I2, DYNLL1,
DYNLL2, DYNLRB1, ECSIT, EEF1A1, EEF1B2, EIF4EBP1, EML3, ERLIN2, FBXO30, FBXO38, FGFR1OP2, FKBP15, FMNL1, FRYL, GCC2, GDF9, GFOD1, GLCCI1, GOLGA2, GPHN, HDAC2, HDAC6, HECTD1, HERC2, HMMR,
HSPD1, IFFO2, IGBP1, JUN, KANK1, KANK2, KDM1A, KEAP1, KIAA1671, KLHDC2, KNSTRN, LTF, MAP1B, MAP1S, MAP4K4, MASTL, MCC, MIF, MOB4, MORC3, MPO, MSANTD2, MTG1, MTPAP, MTREX,
NACC1, NBEA, NEDD8, NEK9, NHSL3, NIPSNAP1, NONO, NRF1, OFD1, PARVG, PAXIP1, PBDC1, PBK, PDCD10, PFDN2, PFDN5, PFDN6, PGAM5, PI4KA, PIGR, PIP, PPBP, PPFIA1, PPFIA2, PPFIA3,
PPME1, PPP2CA, PPP2CB, PPP2R1A, PPP2R1B, PPP2R2A, PPP2R2D, PPP2R3B, PPP2R5A, PPP2R5B, PPP2R5C, PPP2R5D, PPP2R5E, PRKAR2A, PROSER2, PRR14L, PSMD13, RAB8A, RABEP1, RABGEF1, RALGAPA1, RALGAPB, RASSF1, RASSF2, RASSF3,
RASSF5, RBM7, RCOR1, RCOR3, RUFY3, RUVBL2, S100A9, SACK1B, SACK1D, SAV1, SERTAD4, SGO1, SH3GLB2, SIKE1, SKP1, SLC25A6, SLMAP, SNX5, SPAG5, SPRN, STK24, STK25, STK3, STK4, STRIP1,
STRIP2, STRN, STRN3, SUMO1, TAB1, TAOK1, TCP1, TLK1, TLK2, TOX4, TP53BP1, TRAF3IP3, TRPS1, UBC, UBD, VAPA, VAPB, VBP1, WIPI2, WNT7A, ZCCHC8, ZMYM2, ZMYM3, ZMYM4, ZNF609,
ZRANB1

Link: http://www.ncbi.nlm.nih.gov/gene/29888
